Organism: Homo sapiens
Source: Harmonizome dataset GO Cellular Component Annotations 2015
Set type: cellular component

Genes (496):
ABCA4, ABCA7, ABCC1, ABCC2, ABCC4, ABCC6, ABCG5, ABCG8, ACY3, ADAM17, ADAM9, ADCYAP1R1, ADGRG2, ADORA1, ADRA2A, ADRB2, AJAP1, AKAP6, AKR1A1, AMN, AMOTL1, AMOTL2, ANK1, ANK2, ANK3,
ANO1, ANXA1, ANXA2, AP2A1, AQP1, AQP2, AQP3, AQP4, AQP5, AQP6, AQP9, ARL13B, ARL6, ARRB2, ATP12A, ATP1A1, ATP1A2, ATP1B1, ATP1B2, ATP1B3, ATP2B2, ATP2B4, ATP6V0A4, ATP6V0D1, ATP6V0D2,
ATP6V1A, ATP6V1B1, ATP6V1E1, ATP7A, ATP7B, ATP8B1, B4GALT1, BBS1, BBS2, BBS4, BBS5, BBS7, BBS9, BEST1, BMPR1A, BMPR2, BSND, BST2, C5AR1, C5AR2, CA11, CA2, CA4, CA9, CACNA1H,
CACNB3, CADM1, CASK, CAV1, CAV2, CAV3, CAVIN1, CAVIN2, CAVIN3, CBLIF, CD300LG, CD34, CD44, CD46, CD9, CDC50A, CDH1, CDH13, CDH15, CDH16, CDH17, CDH2, CDHR2, CEACAM5, CFAP126,
CFTR, CHRM3, CIB1, CLCA2, CLCA4, CLCN3, CLDN1, CLDN19, CLDN4, CLDN7, CLDN8, CLDND1, CLN3, CLTB, CNGA1, CNGA2, CNGA3, CNGA4, CNGB1, CNNM2, CNTFR, CRB1, CRB3, CRIPTO, CSPG4,
CTNNA2, CTNNB1, CUBN, CXADR, CYBA, CYP4A11, CYP4F12, CYP4F2, CYS1, DAB2, DAG1, DDR2, DHRS3, DLC1, DLG1, DLG2, DLG3, DLG4, DPEP1, DPP4, DSG1, DSG2, DSP, DST, DSTYK,
DUOX1, DUOX2, EFNA5, EGFR, EHD2, EMP2, ENPEP, ENPP1, EPCAM, EPS15, ERBB2, ERBB3, ERBB4, ERBIN, EVC, EVC2, EZR, F2R, F2RL2, FASLG, FLOT1, FLOT2, FN1, FOLR1, FRMPD2,
FXYD2, FZD3, FZD6, GJA1, GJB6, GNAT1, GNAT2, GNAT3, GNB1, GNGT1, GP2, GPIHBP1, GPR143, GPR161, GRK1, GUCA1A, GUCA1B, GUCA1C, GUCY2D, GUCY2F, HAX1, HCK, HDAC6, HEPH, HHIP,
HMOX1, HPGD, HSP90AB1, HTR2A, HYAL2, IGF1R, IGFBP2, IL6R, INSR, IRS1, ITGA3, ITGA6, ITGA9, ITGB4, JAK2, JUP, KCNA1, KCNA5, KCNC2, KCND2, KCNE1, KCNE4, KCNJ10, KCNJ4, KCNK1,
KCNMA1, KCNN4, KCNQ1, KCNQ4, KIF18A, KNCN, LCT, LDLR, LDLRAP1, LHFPL5, LIN7A, LIN7B, LIN7C, LIPE, LPO, LRP2, LRP6, LRP8, LZTS1, MAL, MAL2, MAP4K2, MAP7, MAPK1, MAPK3,
MARVELD2, MCHR1, MEGF10, MEGF11, MET, MFRP, MGAM, MIP, MLC1, MPDZ, MREG, MSN, MTCL1, MTDH, MUC1, MUC13, MUC17, MUC20, MYO1A, MYO1C, MYO1D, MYO7A, MYO7B, MYOF, NAALADL1,
NAIP, NAPEPLD, NDRG4, NEDD4, NHERF1, NHERF2, NHS, NKD2, NOD1, NOS1AP, NOS3, NOX4, NPC1L1, NUMB, OCLN, OPN1SW, OSCP1, OSMR, OTOA, OTOF, OTOG, OXTR, P2RX2, P2RY1, P2RY12,
P2RY4, P2RY6, PACSIN2, PALM, PATJ, PDE4D, PDE6A, PDE6B, PDE6G, PDGFB, PDGFRB, PDPN, PDZK1, PFKM, PHLPP2, PIANP, PIP, PKD1, PKD1L1, PKD2, PKD2L1, PKHD1, PLB1, PLD1, PLET1,
PLVAP, PODXL, PRICKLE2, PRKAA1, PRKCI, PRKCZ, PRKG2, PROM1, PROM2, PRPH, PSEN1, PSEN2, PTCH1, PTGIS, PTGS2, PTH1R, PTK2, PTPRO, RAB17, RAB27A, RAB27B, RANGRF, RAPGEF2, RAPGEF6, RHBG,
RHCG, RHO, ROM1, S100G, SCARB1, SCN5A, SCNN1A, SCNN1B, SCNN1G, SCRIB, SELE, SEPTIN2, SEPTIN7, SHANK2, SHANK3, SHROOM2, SHROOM3, SHROOM4, SI, SLC10A1, SLC10A2, SLC11A2, SLC12A1, SLC12A2, SLC12A3,
SLC12A6, SLC13A5, SLC14A1, SLC14A2, SLC16A10, SLC17A3, SLC17A4, SLC1A1, SLC22A1, SLC22A11, SLC22A12, SLC22A13, SLC22A2, SLC22A4, SLC22A5, SLC22A6, SLC22A7, SLC22A8, SLC22A9, SLC23A1, SLC23A2, SLC26A3, SLC26A4, SLC26A5, SLC26A6,
SLC26A7, SLC26A9, SLC27A5, SLC29A1, SLC29A2, SLC29A4, SLC2A1, SLC2A5, SLC2A9, SLC30A5, SLC34A1, SLC34A2, SLC34A3, SLC39A4, SLC39A5, SLC3A2, SLC40A1, SLC46A1, SLC4A1, SLC4A10, SLC4A11, SLC4A2, SLC4A4, SLC4A5, SLC4A7,
SLC52A3, SLC5A1, SLC5A12, SLC5A8, SLC60A2, SLC67A1, SLC6A20, SLC7A5, SLC7A6, SLC7A7, SLC7A8, SLC7A9, SLC8A1, SLC9A1, SLC9A3, SLC9A4, SLCO1B1, SLCO1B3, SLCO4C1, SMO, SMPD2, SPRED1, SPTBN2, SPTBN5, SRC,
SSTR3, ST14, STC1, STK26, STK39, STX2, STX3, STX4, STXBP3, TACSTD2, TAS2R4, TAS2R43, TAS2R46, TCIRG1, TCTN2, TCTN3, TEK, TF, TGFA, TGFBR2, THY1, TJP1, TJP3, TLR9, TMEM114,
TMEM17, TMEM231, TMEM235, TMEM67, TNIK, TRPC1, TRPC4, TRPM6, TRPV5, TSC2, TSPEAR, TTC8, UMOD, UPK1A, UPK1B, UPK2, UPK3A, USH2A, VAMP3, VANGL2, WDPCP

Set: plasma membrane region
A membrane that is a (regional) part of the plasma membrane. (Gene Ontology, GO_0098590)
Link: http://amigo.geneontology.org/amigo/term/GO:0098590
